# Chlorophenothane

Organism: Homo sapiens
Source: DSigDB
Evidence: PubChem bioassay activity

Targets (5):
- AR (androgen receptor): Ratio Potency (uM) 28.613 uM
- ESR1 (estrogen receptor 1): Potency 4.3641 uM; Potency 6.1566 uM; Potency 7.555 uM; Potency 10.5909 uM
- NFE2L2 (NFE2 like bZIP transcription factor 2): Potency 66.8242 uM
- NR1I2 (nuclear receptor subfamily 1 group I member 2): Potency 39.8107 uM
- NR3C1 (nuclear receptor subfamily 3 group C member 1): Potency 43.6412 uM
